# PHOSPHATIDYLINOSITOL 3-KINASE COMPLEX, CLASS IA

Organism: Homo sapiens
Source: Enrichr library COMPARTMENTS Curated 2025
Set type: proteins located in a subcellular compartment
Resource: https://compartments.jensenlab.org/Search

Genes (9):
- CLSTN1 (calsyntenin 1)
- PIK3CA (phosphatidylinositol-4,5-bisphosphate 3-kinase catalytic subunit alpha)
- PIK3CB (phosphatidylinositol-4,5-bisphosphate 3-kinase catalytic subunit beta)
- PIK3CG (phosphatidylinositol-4,5-bisphosphate 3-kinase catalytic subunit gamma)
- PIK3R1 (phosphoinositide-3-kinase regulatory subunit 1)
- PIK3R2 (phosphoinositide-3-kinase regulatory subunit 2)
- PIK3R3 (phosphoinositide-3-kinase regulatory subunit 3)
- PIK3R5 (phosphoinositide-3-kinase regulatory subunit 5)
- PIK3R6 (phosphoinositide-3-kinase regulatory subunit 6)
